dCTP diphosphatase activity (GO:0047840)
Homo sapiens, miEAA, GO Annotations indirect mature

microRNAs (33):
- hsa-miR-378b
- hsa-miR-4795-5p
- hsa-miR-573
- hsa-miR-378c
- hsa-miR-4729
- hsa-miR-26b-5p
- hsa-miR-34a-5p
- hsa-miR-616-3p
- hsa-miR-8081
- hsa-miR-519a-3p
- hsa-miR-1-3p
- hsa-miR-422a
- hsa-miR-378d
- hsa-miR-519c-3p
- hsa-miR-6869-5p
- hsa-miR-615-3p
- hsa-miR-5696
- hsa-miR-3616-5p
- hsa-miR-17-5p
- hsa-miR-519b-3p
- hsa-miR-378e
- hsa-miR-4638-3p
- hsa-miR-513b-3p
- hsa-let-7b-5p
- hsa-miR-378i
- hsa-miR-378f
- hsa-miR-378h
- hsa-miR-149-5p
- hsa-miR-298
- hsa-miR-106b-5p
- hsa-miR-4775
- hsa-miR-1324
- hsa-miR-378a-3p
